lamellipodium
Homo sapiens, Harmonizome dataset COMPARTMENTS Curated Protein Localization Evidence Scores

A thin sheetlike process extended by the leading edge of a crawling fibroblast; contains a dense meshwork of actin filaments. (Gene Ontology, GO_0030027)

Set type: cellular component
Association: protein-cellular component associations by integrating evidence from manual literature curation
Measurement: association by literature curation

Genes (132):
NME1-NME2 SSH1 DGKZ PKN2 FAP TSC1 PTPRM CIB1 PLEKHH2 NHS WASHC1 SCYL3 PODXL PLEK2 VIL1 MYLK ITGB1BP1 RAC2 SNAP25 NME2 WASF2 CORO1A PPP1R9B SLC39A6 PLCG1
INPPL1 SH3RF1 CCDC88A MCC RAB3IP RAC1 RAC3 APC SWAP70 PARVB EPHA2 AMOT VASP SCRIB DPP4 STMN2 ABLIM3 ABLIM1 SPATA13 PIP5K1A TESC ABI1 ABI3 ABI2 ITGAV
DAG1 PTPN13 ITGB1 ITGB3 ITSN1 PTK2B CLRN1 SYNE1 SYNE2 MEFV SRGAP2 APBB1 NEDD9 ANTXR1 SRGAP3 PALLD APC2 ALS2 ARAP3 ARHGEF7 FGD3 FGD2 FGD1 PLEKHG5 FGD6
FGD4 PTPRO FGD5 CARMIL1 RAB13 CORO1B DBNL DPYSL3 ROCK1 CTTN APBB2 PXN PKD2 ARHGEF6 PLXND1 PDPN RHOA PHACTR4 CYFIP1 AIF1 ARPIN EVL SH3BGRL3 TRPV4 HAX1
CTNNB1 TWF2 GSN ARPC3 PARVA CTNNA3 CTNNA2 FAT1 CTNNA1 AMOTL1 DYSF ILK CDK5 CDH2 NF2 WASF1 ARHGAP31 AJUBA ACTR3 PTK2 MYO9B ENAH BCAR1 CFL1 MCF2L
CAPZB NCKAP1 CTNND1 RDX WASL PIK3CA WASF3
